# ZNF22 (zinc finger protein 22)

Organism: Homo sapiens
Source: ChEA3 tissue library, heart
Content: genes co-expressed with the factor in samples of this tissue

Co-expressed genes (300):
ZNF322, OBI1, CIBAR1, WDR89, ERCC8, ANKRD18EP, THAP9, TLCD4-RWDD3, GNG2, MTERF1, IFT70B, CREB1, ZNF433, THUMPD3, OSGEPL1, ZKSCAN7, SETMAR, TMEM26, HSPA14, DONSON, SENP8, HAUS2, ZNF518A, IFT70A, UBE2Q2,
ZNF845, SSPN, ALG10, RNF2, DPY19L4, ZNF718, C1QTNF3-AMACR, MED6, BPHL, OIP5, ACVR2A, SUGT1, WARS2, CERS6, CSNK1A1, ZDHHC4, SMIM8, C21orf91, POLR1H, MOSMO, SAMD5, ZNF337, LRRC37BP1, RP11-231I13.2, USP3,
TMEM128, RCAN3, CASP8AP2, NARS2, PARG, MRPS31, ZC3H10, SYT16, ROCK1, TRIL, IFT38, ZNF286B, PRPF18, ZNF550, CTD-2116N17.1, ZNF154, RP11-113D6.10, ZNF267, LRRC8B, COX20, NFATC3, ABCB4, RPL23AP2, KLRA1P, GPN1,
ZNF816, DET1, SIAH1, GUSBP1, C14orf93, SLITRK5, IK, SMAD1, SCAMP1, EXO5, CDC42EP3, ZNF512, RP11-1415C14.4, ZNF57, VDAC1P8, ZNF256, HNRNPA1L2, NOL10, BRMS1L, FLVCR2, RAB11FIP2, BRI3BP, METTL17, EIF4ENIF1, SLC30A5,
C5orf34, MED4, AP4B1, SUZ12P1, KIF27, CDK2, RBFA, ST7, ZBTB35, BMS1, LRRC37A6P, PRIM2, BBS12, GPR61, RBM4B, JRK, LRRC7, MDP1, DNAAF4, RP11-96A1.4, STRIP1, RP11-248C1.3, RAB42, PARGP1, SORD2P,
FUT4, ELOA, GDF7, CTD-2331H12.8, CDC14A, LASP1NB, KCNE3, AC092835.2, ZNF137P, TPTE2P6, DCP1A, PIGBOS1, MRPS31P4, AC010980.2, CSNK1G1, NUDT3, CDH12, MRPL36, HSD3BP5, ERVMER34-1, INTS12, SNAPC5, TMEM139, RP11-815J4.6, KDM4D,
NKAPP1, IQCH, ZNF529, YTHDF3, ZFTA, SHQ1, HAUS5, TPTE2P2, MRPS31P5, CWC15, GFOD3P, MSH5-SAPCD1, SNX16, MEI4, DGCR5, RAB28P5, AC011043.2, AC011841.1, RP11-206L10.8, ZNF232, ZNF883, PPP1R2, TPH1, Z97634.3, ZCCHC18,
ATP6AP1L, ARHGEF38, TAF1A, TCP10L, CFAP44, BLNK, SUV39H1, CFAP47, CTD-2666L21.1, TZMP1, ZRANB1, CC2D2B, RPSAP41, ZNF140, GRM3, NBPF1, RSRC1, ERVK3-1, ADH6, ABHD16A, TAOK1, BMS1P4, KCNE5, OR7E126P, MNAT1,
MYB, FXYD2, GCSHP5, RP11-27I1.4, RP11-795F19.5, RIOX1, EMG1, RP11-108M9.5, RP11-177B4.1, CYP4F11, ABCC6P1, RP5-1021I20.4, ZNF729, BMS1P2, POLR1HASP, PSMD7, CLUHP3, ANKRD18A, ZNF876P, UBXN8, SCN1A, DDC, GUCY2C, KIF9, RP11-611O2.3,
RP11-553K23.2, ZNF23, RPL23AP1, ADRB3, RP11-497H16.7, RP3-461F17.3, SYNJ2BP-COX16, CENPBD1P, PDXDC1, SAXO2, EIF4BP6, AGAP4, NAB1, HAPSTR1, GRM5, ANKRD18DP, SUGT1P3, VPS11, UGT2A3, OVOS2P, NBPF3, PIK3R6, ODF2, SLC25A51, ANOS2P,
OR2C3, C1QTNF9, RAB40A, PCBP2, XX-CR54.1, EEF2KMT, KIZ, ENDOU, TAS2R12P, ZFAT, SMURF2P1, ATP13A4, ACMSD, LAP3, BMS1P7, WRN, SPINK13, UCHL3, MISFA, RPL23AP53, DYNLT5, RP11-111F5.5, CENPN, IFNAR2, RP11-504P24.3,
CD99P1, CELF6, SAPCD1, UBE2L3, RP11-834C11.7, RP5-1099D15.1, ACOT6, SRP54-AS1, AC093642.5, ANKRD18CP, CEP164P1, PZP2P, C20orf204, CALHM6, REP15, BAGE2, GNRHR, TEX21P, ULK4P3, SNX18P3, UGT2B10, DPYS, UGT2B7, ZNF174, ANKRD20A5P
